Organism: Homo sapiens
Source: Harmonizome dataset GO Biological Process Annotations 2025
Set type: biological process
Association: gene-biological process associations from curated gene annotations
Measurement: association by literature curation

Genes (123):
DAND5, TET1, FKBP1C, PMEPA1, BRMS1L, PRDM16, TMEM53, SKOR2, SIN3A, CHRDL2, IL17RD, TRIM33, SMURF2, USP15, SAP30, SNX6, SPRY2, ZNF451, VEPH1, INTS9, PPARG, ZBTB7A, BMP2, SUDS3, SMAD6,
SIRT1, LINC02762, VWC2, SMAD7, SRFBP1, CIDEA, ERFE, SOSTDC1, PDPK1, LRP2, CHRDL1, UBE2D1, CCN3, CHRD, BCL9L, BAMBI, SKIL, NOTCH1, CILP, CRKL, SMURF1, VWC2L, UBE2D3, IGSF1, HDAC2,
MAGI2, PDZD2, MTMR4, DKK3, CER1, PEG10, ARID4A, RBPMS2, LDLRAD4, ING3, SKOR1, SAP30L, TNFAIP6, CDH15, LRRC32, ARID4B, SPART, GDF3, ACVR1, SPRED3, NKX2-1, ADAMTSL2, STUB1, SLC2A10, GPR155,
CD109, PPM1A, WFIKKN2, OVOL2, C1D, RBBP7, SPRED2, HSPA1A, GREM1, FST, ING1, DKK1, SNX25, SPRY1, DLX1, WFIKKN1, PPARA, CRIM1, RBBP4, SINHCAF, EID2, LEMD3, HDAC1, WNT1, SPRED1,
MECOM, NOG, SKI, FKBP1A, FAM89B, EMILIN1, SORL1, VASN, ENG, SAP130, HIPK2, FSTL3, HTRA4, XBP1, OGT, ADAM17, HTRA3, GDF15, ASPN, TGFBR3, PBLD, SOST, CAV1

Gene set: negative regulation of transmembrane receptor protein serine/threonine kinase signaling pathway
Any process that decreases the rate, frequency, or extent of the series of molecular signals generated as a consequence of a transmembrane receptor serine/threonine kinase binding to its physiological ligand. (Gene Ontology, GO_0090101)
Link: http://amigo.geneontology.org/amigo/term/GO:0090101
